# overriding aorta

Organism: Homo sapiens
Source: Harmonizome dataset HPO Gene-Disease Associations
Set type: phenotype
Association: gene-phenotype associations by mapping disease genes to disease phenotypes
Measurement: association by data aggregation

An overriding aorta is a congenital heart defect where the aorta is positioned directly over a ventricular septal defect, instead of over the left ventricle. The result is that the aorta receives some blood from the right ventricle, which reduces the amount of oxygen in the blood. It is one of the four conditions of the Tetralogy of Fallot. The aortic root can be displaced toward the front (anteriorly) or directly above the septal defect, but it is always abnormally located to the right of the root of the pulmonary artery. The degree of override is quite variable, with 5-95% of the valve being connected to the right ventricle. (Human Phenotype Ontology, HP_0002623)

Genes (10):
ELN, CLIP2, FGFR2, TBL2, LIMK1, HCCS, GTF2I, RFC2, GTF2IRD1, BAZ1B

Link: http://compbio.charite.de/hpoweb/showterm?id=HP:0002623
